Compound: astemizole
Species: Homo sapiens
Database: DSigDB
Evidence: PubChem bioassay activity

Targets (29):
- ABCB1 (ATP binding cassette subfamily B member 1)
- APAF1 (apoptotic peptidase activating factor 1)
- APLNR (apelin receptor)
- AR (androgen receptor): Potency 12.464 uM; Potency 18.9959 uM
- AVPR1A (arginine vasopressin receptor 1A)
- CACNA1H (calcium voltage-gated channel subunit alpha1 H)
- CYP19A1 (cytochrome P450 family 19 subfamily A member 1): Potency 6.2468 uM; Potency 21.1317 uM
- CYP2D6 (cytochrome P450 family 2 subfamily D member 6 (gene/pseudogene)): Potency 7.9433 uM
- DRD1 (dopamine receptor D1)
- GMNN (geminin DNA replication inhibitor): Potency 3.6626 uM; Potency 4.6109 uM; Potency 23.715 uM
- GNA15 (G protein subunit alpha 15)
- IDH1 (isocitrate dehydrogenase (NADP(+)) 1): Potency 14.581 uM
- IL1B (interleukin 1 beta)
- ITGA4 (integrin subunit alpha 4)
- JAK2 (Janus kinase 2)
- MAP4K2 (mitogen-activated protein kinase kinase kinase kinase 2)
- MDM2 (MDM2 proto-oncogene)
- MDM4 (MDM4 regulator of p53)
- MITF (melanocyte inducing transcription factor)
- MMP14 (matrix metallopeptidase 14)
- OXTR (oxytocin receptor)
- PAX8 (paired box 8)
- PPARD (peroxisome proliferator activated receptor delta): Potency 29.847 uM
- PPARG (peroxisome proliferator activated receptor gamma): Potency 29.847 uM
- STK33 (serine/threonine kinase 33)
- TAAR1 (trace amine associated receptor 1)
- TDP1 (tyrosyl-DNA phosphodiesterase 1): Potency 2.6609 uM; Potency 3.7586 uM; Potency 7.3078 uM; Potency 10.3225 uM
- TP53 (tumor protein p53): Potency 12.5893 uM
- UBE2N (ubiquitin conjugating enzyme E2 N)
